HP_HEMIANOPIA
Homo sapiens, MSigDB 2026.2.Hs, Human Phenotype Ontology

Hemianopia. Partial or complete loss of vision in one half of the visual field of one or both eyes. [https://orcid.org/0000-0002-0736-9199]

Exact source: HP:0012377

Members (46):
PRORP NF2 NOS3 SUFU TUBB2B MT-TF BAP1 BRAF MT-TL1 SMARCE1 GNAQ CDH23 TRAF7 TREX1 MT-CO3 SMARCB1 MT-CO2 AKT1 MT-CO1 PDGFB MTOR POLG TERT AMACR MT-TK
MT-ND6 AARS1 AIP MT-ND5 MT-TS2 CTNNB1 GPR101 MT-TH MT-TC MT-TV MT-TL2 MT-CYB AKT3 MT-TW SMO MT-TQ MEN1 MT-TS1 EIF2B3 PIK3CA MT-ND1
